# regulation of cartilage development (GO:0061035)

Organism: Gallus gallus
Source: miEAA, GO Annotations indirect mature

microRNAs (1):
- gga-miR-221-3p
